Chromosome 6
Sus scrofa, miEAA, miRBase Chromosomes mature

microRNAs (32):
ssc-let-7e, ssc-miR-101, ssc-miR-10386, ssc-miR-125a, ssc-miR-133a-3p, ssc-miR-133a-5p, ssc-miR-150, ssc-miR-186-3p, ssc-miR-186-5p, ssc-miR-187, ssc-miR-200b, ssc-miR-2320-3p, ssc-miR-2320-5p, ssc-miR-30c-1-3p, ssc-miR-30c-5p, ssc-miR-30e-3p, ssc-miR-30e-5p, ssc-miR-328, ssc-miR-371-5p, ssc-miR-429, ssc-miR-4331-3p, ssc-miR-4331-5p, ssc-miR-551a, ssc-miR-6782-3p, ssc-miR-769-3p,
ssc-miR-769-5p, ssc-miR-935, ssc-miR-9816-3p, ssc-miR-9829-5p, ssc-miR-9842-5p, ssc-miR-9861-5p, ssc-miR-99b
